Organism: Homo sapiens
Source: Harmonizome dataset HPO Gene-Disease Associations
Set type: phenotype
Association: gene-phenotype associations by mapping disease genes to disease phenotypes
Measurement: association by data aggregation

Genes (165):
B9D1, AHI1, RAB23, SUFU, CREBBP, FNBP4, ROR2, MKKS, GP1BB, PTCH2, PDE6D, BMP2, HOXD13, BBS2, CFAP418, GLI3, NSD2, SALL1, GLI2, SEMA3E, EVC, BMPR1B, GPC4, KCNAB2, ACTB,
WDPCP, DYNC2H1, TGFBR2, LZTFL1, UQCC2, SATB2, IFT80, PTEN, WASHC5, TMEM237, ANKRD11, EVC2, FLNA, ZNF423, EFTUD2, EBP, BBS12, GJB6, NPHP1, DDX59, CEP41, IFT27, SH2B1, ABCC9, WNT7A,
TCTN1, EFNB1, CILK1, CHL1, MIPOL1, TRIM32, LMBR1, GABRD, COG6, COMT, ACOX1, TMEM138, UFD1, BHLHA9, GDF6, PIK3R2, RPGRIP1L, PTCH1, CCDC22, BBS7, CEP164, BCOR, TMEM67, CRBN, ZIC3,
NEK1, TTC8, LBR, C2CD3, IFT140, HOXA13, FGFR3, FGFR2, B9D2, TFAP2A, CNTN4, PORCN, TFAP2B, BBIP1, RPGRIP1, TCTN3, ACTG1, TTC21B, BBS1, PIK3R1, IFT172, BBS4, ALX3, FLII, TMCO1,
MBTPS2, SC5D, WDR19, TWIST1, CC2D2A, FGF10, CHD7, TBX3, SALL4, GJA1, DHCR7, CCND2, DYNC2I2, MEGF8, TGFBR1, LETM1, INPP5E, SMOC1, SHH, PHF8, CD96, BBS10, BBS9, OFD1, SDCCAG8,
HYLS1, BLM, GDF5, KIF7, ZSWIM6, NELFA, DYNC2I1, BMP4, HESX1, ABCA12, TMEM216, PIK3CA, TBX1, MKS1, SUMF1, HIRA, KCNJ8, GATA4, NAA10, PRDM16, CSPP1, TMEM231, AKT3, SETBP1, COL2A1,
ARVCF, BBS5, ARL13B, TCTN2, FGFR1, PITX1, SKI, WDR35, RBM10, GPC3, FBLN1, RAI1, ARL6, CPLANE1, CEP290

Gene set: polydactyly
Link: http://compbio.charite.de/hpoweb/showterm?id=HP:0010442
